L-leucine transport
Xenopus tropicalis, Gene Ontology annotations

The directed movement of L-leucine, 2-amino-4-methylpentanoic acid, into, out of or within a cell, or between cells, by means of some agent such as a transporter or pore.

Identifier: GO:0015820
Parent terms: is a branched-chain amino acid transport; is a neutral amino acid transport; is a L-amino acid transport
Child terms with annotated genes: L-leucine import across plasma membrane (1)
Aspect: biological process
Evidence codes: IBA biological aspect of ancestor; ISS sequence or structural similarity

Genes annotated directly (3):
- slc43a2 (solute carrier family 43 (amino acid system L transporter), member 2): acts upstream of or within, ISS
- slc6a15 (solute carrier family 6 (neutral amino acid transporter), member 15): involved in, IBA
- slc6a17 (solute carrier family 6 member 17): involved in, IBA

Further genes annotated to more specific terms (1):
slc3a2
